Organism: Homo sapiens
Source: miEAA, NPInter precursor

microRNAs (1):
hsa-mir-6838

microRNA set: SLC9A1
